Hybomitra bimaculata: curated Gene Ontology annotations
Source: UniProt-GOA
Evidence codes: IDA direct assay

extracellular region (cellular component, GO:0005576)
- P84843 (Vasotab): located in, IDA PMID:16391356

calcium channel inhibitor activity (molecular function, GO:0019855)
- P84843: enables, IDA PMID:16391356

voltage-gated calcium channel activity (molecular function, GO:0005245)
- P84843: enables, IDA PMID:16391356

negative regulation of smooth muscle contraction (biological process, GO:0045986)
- P84843: involved in, IDA PMID:16391356
